Organism: Homo sapiens
Source: ChEA3 tissue library, brain
Content: genes co-expressed with the factor in samples of this tissue

Co-expressed genes (300):
ZIC4, CBLN1, CBLN3, GABRA6, GRM4, PRR35, FAT2, DAB2IP, SLC22A31, TNXB, GRIN2C, LCN8, IL16, AVPR2, SHISA8, ITM2B, NXPH3, MDGA1, BARHL2, TSPAN9, GNG13, TLE2, MTCL2, TIAM1, CHN2,
CHGB, GABRD, ABLIM1, PVALB, PKD1, SKI, LMAN1L, DAO, ATN1, SPOCK2, KCTD2, KCNK9, WSCD2, KCNC1, PCP2, CRTAM, CAMKK2, MTCL1, BARHL1, PLK5, NRXN2, SPTB, SEMA3G, PPFIA4, TMEM151B,
MTSS2, AP002530.2, ZP2, NPTX1, NISCH, TUBB4A, SYT2, CIC, SAMD14, DOC2B, PRRT2, CRTC1, KRT31, MCF2L, CSDC2, AC072052.7, KCNC3, EN2, KCND2, CDC42BPG, IQSEC3, SPPL2C, MAPK8IP3, SLC8A2, KLC2,
FAM131B, CDH22, CHRD, PPP2R5B, TLE5, AC000078.5, ACAP3, RELN, CLSTN3, TMEM63C, ABTB1, TLR9, CDKN1B, AJM1, PKD1P1, ALDOC, CBX7, DHFRP2, SCRT1, CLDN9, SPOCK1, PDIA2, ATP6V1G2, AC138969.4, PLEKHG5,
HID1, FAM131C, CACNG7, BHLHE41, CASP12, SBF1, BCL6, CCDC85C, ATP1A1, RAB37, TPCN1, DNAJB2, NFIX, GRID2IP, CACNA1G, NRIP2, SLC12A5, SCN1B, CADM3, SLC22A17, TEF, ENO2, ADAM11, ATP1B2, CPLX2,
INPP5J, ATP1A3, GRAMD1B, NDRG4, ZBTB18, FBXO31, RP5-1187M17.10, PLCXD3, CA4, APBB1, SLC9A3, PHYHIP, CYP26B1, RP11-5A19.5, RBFOX3, SH3GL2, CADM4, RGS11, GDI1, SYNGR1, GAS7, NLGN2, PLCH2, PSAP, UPF1,
KLF9, MLLT6, KCNK1, HPCAL1, GRK2, ZFYVE28, EEF1A2, OBSCN, CIRBP, CKMT1B, UBL3, INPP5A, TMCC2, GPR162, NR1D1, STX1B, ARHGEF10L, CADPS2, CALN1, MMP24, DLG4, SREBF2, PRRC2A, SHANK3, PIP5K1C,
NDRG2, ARHGEF33, ARHGAP23, JMJD7-PLA2G4B, COL27A1, TMEM178A, MAPKBP1, RP11-958N24.1, GRM1, ARHGEF25, MXD4, CLCNKA, CAMTA2, CNTNAP1, CLSTN1, MINK1, SRCIN1, SPTBN5, TPRN, TOMM20P3, ABCA2, HTR5A, GRINA, MAPK8IP2, STXBP1,
TBC1D9, ANK1, SPTBN2, CA10, ABLIM3, FKBP8, MEF2D, ANAPC2, CA8, GNB1, CRHR1, GABBR1, PDZD4, WBP2, RP11-216L13.21, C14orf132, CRY2, FSTL5, PRR36, TPBG, SHANK1, MT-ND2, PPM1H, CACNA2D2, RUSC2,
CTSF, KNDC1, ALOX5, KIAA0513, TRPM3, CXXC5, ADGRL1, ATP6AP1, SEMA6C, SNRNP70, SLC1A6, FASN, PRR12, LENG8, CTIF, SHF, SCRN1, CAMK2B, GGT7, IRF2BP1, NPIPA1, HSD11B1, IGLON5, KIF1A, KIFC2,
GOLGA7B, CLIP3, HR, SCAMP5, TSPYL4, LLGL1, TNPO2, DIRAS2, ARHGEF17, KCNJ9, APC2, ZNF521, KCNJ12, USP20, NIPAL3, MICAL2, THRA, TNFRSF25, IQSEC2, PRSS3P4, TOM1L2, GNAS, FAIM2, ZBTB4, GRID2,
TRIM3, DNER, PTK2B, SH3GLB2, NYAP1, GNA11, TMEM240, MADD, PPP1R9B, MGAT3, AC255361.1, ZC3H7B, MYZAP, CCNP, BRSK1, STMN3, SUN2, L1CAM, IGSF8, RPS6KA4, MAN2A2, MT-ND4L, RUSF1, PITPNM1, PRRT1

Transcription factor: ZIC1 (Zic family zinc finger 1)
